microRNA: mmu-miR-195a-3p
Species: Mus musculus
Database: DIANA-TarBase v9

Targets supported by HITS-CLIP (163):
Arhgap20, Grn, Atp5f1b, Flnc, Mpp7, Rnf141, Acsl1, Myh10, Rars2, Dhrs3, Samtor, Itga1, Ndufa11, M6pr, Ryr2, Sec31a, Trpm7, Inafm2, Nfkbia, Prrx1, Nisch, Ddit4, Pals1, Prepl, Dsc2,
Kif1c, Mapkapk2, Nhlrc2, Cops8, Zfp110, Rnf144b, Mrpl28, Usp37, Map3k1, Ywhag, Galm, Tgs1, Rad21, Slco5a1, Ranbp2, Psmb7, Wdr37, Arf5, Zfp267, Mtus1, Pgap4, Kif1b, Smchd1, Etfbl, Prmt3,
Fyco1, Tacc2, Calcoco1, Abcc9, Cep104, Mgat4a, Ddx3x, Palld, Isca2, Cacul1, Atp6v1b2, Gm28635, Gm20605, Ecpas, Lrch4, Osbpl1a, Trp53inp1, Bnip1, Ubr3, Polr2f, Cdk13, Rspry1, Trp53inp2, Egflam, Tmem201,
Parp12, Afdn, Tbc1d15, Rnf149, Vdac2, Rsc1a1, Lmod2, Hint2, Lclat1, Mios, Dsp, Prdm4, Ccn2, Xrn2, Arhgap21, Atf5, Uhrf2, Dysf, Rcan2, Sema4d, Pygb, Akap6, Kdm6a, Ccnd2, Nrap,
Parm1, Acot9, Ubn2, Bcor, Iqschfp, Tmod1, Rfwd3, Myom2, Naa25, Fam131a, Pik3cb, Ik, Dnajb5, Mpdz, Hrc, Azi2, Pex3, Otud6b, Herpud1, Mfn2, Usp42, Cdc34, Cnot6, Hsdl2, Baz1b,
Taf2, Tmem209, Pja2, Strap, Snx18, Birc2, Elavl1, Epha4, Hif1an, Mef2a, Bri3, Ppip5k2, Ifrd2, Ddi2, Myo18a, Otud1, Slc25a13, Cops3, Etfb, Fblim1, Aff4, Osbpl9, Hsd17b4, Dst, Ctnnd1,
Cwf19l2, Tpr, Schip1, Arih1, Fam120a, Ttn, Me1, Wdr7, Shkbp1, Cngb3, Cltc, Trmo, Smad2
